# Rap protein signal transduction

Organism: Sus scrofa
Source: Gene Ontology annotations
Aspect: biological process
Evidence codes: IBA biological aspect of ancestor; IEA electronic annotation; ISS sequence or structural similarity

An intracellular signaling cassette in which a small monomeric GTPase of the Rap subfamily relays a signal.

Genes annotated directly (7):
- RAP2B (RAP2B, member of RAS oncogene family): involved in, IEA; ISS; IBA
- RAP1A (RAP1A, member of RAS oncogene family): involved in, IEA; IBA
- RAPGEF3 (Rap guanine nucleotide exchange factor 3): involved in, IBA; IEA
- RAP2A (RAP2A, member of RAS oncogene family): involved in, IEA; IBA
- RAP2C (RAP2C, member of RAS oncogene family): involved in, IEA; IBA
- SGSM3 (small G protein signaling modulator 3): involved in, IEA
- RAPGEF2 (Rap guanine nucleotide exchange factor 2): involved in, IEA

Genes annotated directly: involved in, IBA (5):
A0A8W4FN28, RAPGEF5, RAPGEF1, RAPGEFL1, RAPGEF6

Identifier: GO:0032486
Parent terms: is a small GTPase-mediated signal transduction
